Organism: Caenorhabditis elegans
Source: WormEnrichr library Coexpression Predicted GO Biological Process 2018
Set type: genes predicted for the term from their co-expression with genes already linked to it

Genes (72):
rnh-2, mes-4, nasp-2, rpa-2, cdk-1, pcn-1, dscc-1, mdf-2, mis-12, capg-2, rnr-1, dsh-2, kbp-2, mei-1, crn-1, lin-35, ergo-1, skp-1, pig-1, rsp-6, lin-54, lin-37, hsr-9, mcm-10, lin-65,
ctf-4, top-1, pbrm-1, wdr-5.1, pola-1, act-2, flh-1, fzy-1, sur-6, bud-31, mrg-1, T19H12.2, ndc-80, efl-1, cyk-4, ani-1, rfc-3, sdc-1, lin-53, rnr-2, syf-3, mcm-4, isw-1, rpa-1, ssup-72,
kle-2, npp-18, mcm-7, eri-5, tba-1, lex-1, ari-1.2, pmlr-1, prp-19, npp-19, swsn-2.2, ung-1, cyb-1, hel-1, icp-1, hcp-6, zen-4, dpl-1, npp-5, bub-3, ran-1, cdl-1

Set: positive regulation of DNA-templated transcription, elongation (GO:0032786)
